# cellular response to aldosterone (GO:1904045)

Organism: Mus musculus
Source: miEAA, GO Annotations mature

microRNAs (1):
- mmu-miR-466g
